# L-glutamate transmembrane transport

Organism: Mus musculus
Source: Gene Ontology annotations
Aspect: biological process
Evidence codes: IBA biological aspect of ancestor; IDA direct assay; IEA electronic annotation; IMP mutant phenotype; ISO sequence orthology; ISS sequence or structural similarity

The directed movement of L-glutamate across a membrane by means of some agent such as a transporter or a pore.

Genes annotated directly (24):
- Arl6ip5 (ADP-ribosylation factor-like 6 interacting protein 5): acts upstream of or within, IDA PMID:12119102
- Epm2a (epilepsy, progressive myoclonic epilepsy, type 2 gene alpha): acts upstream of or within, IMP PMID:26976331
- Grik1 (glutamate receptor, ionotropic, kainate 1): involved in, IEA
- Slc17a6 (solute carrier family 17 (sodium-dependent inorganic phosphate cotransporter), member 6): involved in, IMP PMID:11432869; ISO
- Slc17a7 (solute carrier family 17 (sodium-dependent inorganic phosphate cotransporter), member 7): involved in, IDA PMID:25433636; IDA PMID:29642010; ISO
- Slc17a8 (solute carrier family 17 (sodium-dependent inorganic phosphate cotransporter), member 8): acts upstream of or within, IDA PMID:12384506 | involved in, IDA PMID:18080752; ISO; IEA
- Slc1a1 (solute carrier family 1 (neuronal/epithelial high affinity glutamate transporter, system Xag), member 1): acts upstream of or within, IDA PMID:15009636 | involved in, IBA; ISO; IEA
- Slc1a2 (solute carrier family 1 (glial high affinity glutamate transporter), member 2): acts upstream of or within, IMP PMID:15009636; IDA PMID:24307171; IDA PMID:7698742 | involved in, ISO; IEA
- Slc1a3 (solute carrier family 1 (glial high affinity glutamate transporter), member 3): acts upstream of or within, IDA PMID:14723703; ISO PMID:7723632 | involved in, ISO; IEA
- Slc1a4 (solute carrier family 1 (glutamate/neutral amino acid transporter), member 4): involved in, IBA
- Slc1a5 (solute carrier family 1 (neutral amino acid transporter), member 5): involved in, IEA
- Slc1a6 (solute carrier family 1 (high affinity aspartate/glutamate transporter), member 6): acts upstream of or within, IMP (occurs in Purkinje cell; occurs in cerebellum) PMID:14715943 | involved in, IBA; ISO
- Slc1a7 (solute carrier family 1 (glutamate transporter), member 7): acts upstream of or within, IDA PMID:24307171 | involved in, IDA PMID:16973698; IDA PMID:32233906; IBA
- Slc25a12 (solute carrier family 25 (mitochondrial carrier, Aralar), member 12): involved in, ISS; IBA; IEA; ISO
- Slc25a13 (solute carrier family 25 (mitochondrial carrier, adenine nucleotide translocator), member 13): involved in, ISS; IBA; IEA; ISO
- Slc25a18 (solute carrier family 25 (mitochondrial carrier), member 18): involved in, ISS; IBA; IEA; ISO
- Slc25a22 (solute carrier family 25 (mitochondrial carrier, glutamate), member 22): involved in, ISS; IBA; ISO; IEA
- Slc38a6 (solute carrier family 38, member 6): involved in, IEA
- Slc3a1 (solute carrier family 3, member 1): involved in, IDA PMID:26739563
- Slc7a11 (solute carrier family 7 (cationic amino acid transporter, y+ system), member 11): involved in, ISS; IEA; ISO
- Slc7a13 (solute carrier family 7, (cationic amino acid transporter, y+ system) member 13): involved in, IDA PMID:26739563
- Ttyh1 (tweety family member 1): involved in, IDA PMID:31138989
- Ttyh2 (tweety family member 2): involved in, IDA PMID:31138989
- Ttyh3 (tweety family member 3): involved in, IDA PMID:31138989

Further genes annotated to more specific terms (5):
Cln8, Psen1, Kcnj10, Ntsr1, Grm1

Identifier: GO:0015813
Parent terms: is a L-glutamate import; is a L-alpha-amino acid transmembrane transport
Child terms with annotated genes: L-glutamate import across plasma membrane (11)
